NFIA-related disorder
Homo sapiens, Rat Genome Database disease ontology annotations

A syndrome that has material basis in heterozygous mutation in the NFIA gene on chromosome 1p31 and that is characterized by macrocephaly, seizures, developmental delay, dysmorphic features, ventriculomegaly, and hypotonia.

Identifier: DOID:0060409
Synonyms: brain malformations with or without urinary tract defects; BRMUTD; NFIA-RELATED CONDITION
Parent terms: is a autosomal dominant disease; is a chromosomal deletion syndrome; is a Nervous System Malformations; is a Urinary Tract Abnormalities
Evidence codes: IAGP association of genotype and phenotype

Genes annotated directly (1):
- NFIA (nuclear factor I A): IAGP from ClinVar; IAGP from OMIM; IAGP from ClinVar PMID:19763616; 4 more
